Organism: Dictyostelium discoideum
Source: Gene Ontology annotations
Aspect: biological process
Evidence codes: IBA biological aspect of ancestor; IDA direct assay; IEA electronic annotation

Genes annotated directly (2):
- amdA (AMP deaminase): involved in, IDA PMID:1916064; IEA
- hprT (hypoxanthine phosphoribosyltransferase): involved in, IBA; IEA

GO term: IMP salvage
Any process which produces inosine monophosphate from derivatives of it, without de novo synthesis.
Identifier: GO:0032264
Parent terms: is a IMP biosynthetic process; is a purine ribonucleotide salvage
